G protein-coupled receptor activity involved in regulation of postsynaptic membrane potential
Homo sapiens, Gene Ontology annotations

A G protein-coupled receptor activity occurring in the postsynaptic membrane that is part of a GPCR signaling pathway that positively regulates ion channel activity in the postsynaptic membrane.

Identifier: GO:0099530
Synonyms: G-protein coupled receptor activity involved in regulation of postsynaptic membrane potential
Parent terms: is a G protein-coupled receptor activity
Aspect: molecular function
Evidence codes: IBA biological aspect of ancestor; IDA direct assay; IEA electronic annotation

Genes annotated directly (3):
- GRM1 (glutamate metabotropic receptor 1): enables, IDA (part of phospholipase C-activating G protein-coupled receptor signaling pathway; part of synaptic signaling via neuropeptide; has input GNAQ; directly positively regulates G protein activity) PMID:27276689; IDA (part of phospholipase C-activating G protein-coupled receptor signaling pathway; part of synaptic signaling via neuropeptide; occurs in Purkinje cell; has input GNAQ; directly positively regulates G protein activity) PMID:27276689; IBA; IEA
- GRM5 (glutamate metabotropic receptor 5): enables, IBA
- GRID1 (glutamate ionotropic receptor delta type subunit 1): enables, IDA (part of phospholipase C-activating G protein-coupled receptor signaling pathway; part of synaptic signaling via neuropeptide; has input GNAQ; directly positively regulates G protein activity) PMID:27276689
